positive regulation of protein secretion
Homo sapiens, Harmonizome dataset GO Biological Process Annotations 2023

Any process that activates or increases the frequency, rate or extent of the controlled release of a protein from a cell. (Gene Ontology, GO_0050714)

Link: http://amigo.geneontology.org/amigo/term/GO_0050714
Set type: biological process
Association: gene-biological process associations from curated gene annotations
Measurement: association by literature curation

Genes (77):
APBB1, ACHE, SLC30A8, WLS, TRH, GHRL, IL1A, TCF7L2, IGF1, IRS2, ABCG1, ISL1, TM7SF3, BAD, PDX1, NNAT, PPARG, NLGN2, TGFB1, OR51E2, GLUD1, PLA2G1B, MCU, HCAR2, ANG,
TGFB3, ADAM8, ATP13A2, TTN, ACSL4, TLR4, DOC2B, SIRT6, MYRIP, ANKRD1, GOLPH3, FGG, CD33, SOX4, C1QTNF3, INS, TMED10, CAPN10, GOLPH3L, EZR, TREM2, MYH10, CD2AP, UNC13B, SYTL4,
FGB, GCK, ARF6, PPIA, MYOM1, FGA, BMP6, FRMD4A, EXOC7, LRRC8A, APBB3, GPER1, ADAM9, MYO18A, BLK, EXPH5, PPID, PSMD9, FFAR1, DNM1L, TGFB2, AACS, TLR2, IER3IP1, POLR2D,
PTPN23, F2RL1
